carnitine O-palmitoyltransferase activity (GO:0004095)
Homo sapiens, miEAA, GO Annotations indirect mature

microRNAs (99):
- hsa-miR-106a-5p
- hsa-miR-106b-5p
- hsa-miR-1229-3p
- hsa-miR-1250-3p
- hsa-miR-1272
- hsa-miR-129-5p
- hsa-miR-1298-5p
- hsa-miR-1322
- hsa-miR-1324
- hsa-miR-150-5p
- hsa-miR-153-5p
- hsa-miR-155-5p
- hsa-miR-16-5p
- hsa-miR-17-5p
- hsa-miR-186-3p
- hsa-miR-194-3p
- hsa-miR-197-3p
- hsa-miR-204-5p
- hsa-miR-20a-5p
- hsa-miR-20b-5p
- hsa-miR-211-5p
- hsa-miR-212-5p
- hsa-miR-214-5p
- hsa-miR-24-3p
- hsa-miR-299-3p
- hsa-miR-302a-3p
- hsa-miR-302b-3p
- hsa-miR-302c-3p
- hsa-miR-302d-3p
- hsa-miR-302e
- hsa-miR-3074-5p
- hsa-miR-335-5p
- hsa-miR-33a-5p
- hsa-miR-34a-5p
- hsa-miR-3622a-3p
- hsa-miR-3622b-3p
- hsa-miR-3667-3p
- hsa-miR-370-3p
- hsa-miR-372-3p
- hsa-miR-373-3p
- hsa-miR-378a-3p
- hsa-miR-3938
- hsa-miR-4258
- hsa-miR-4265
- hsa-miR-4284
- hsa-miR-4293
- hsa-miR-4296
- hsa-miR-4322
- hsa-miR-4433a-3p
- hsa-miR-4438
- hsa-miR-4517
- hsa-miR-4666b
- hsa-miR-4668-5p
- hsa-miR-4698
- hsa-miR-4707-3p
- hsa-miR-4731-5p
- hsa-miR-4755-5p
- hsa-miR-4757-5p
- hsa-miR-4768-3p
- hsa-miR-4786-5p
- hsa-miR-5006-3p
- hsa-miR-5089-5p
- hsa-miR-512-3p
- hsa-miR-519d-3p
- hsa-miR-520a-3p
- hsa-miR-520b-3p
- hsa-miR-520c-3p
- hsa-miR-520d-3p
- hsa-miR-520e-3p
- hsa-miR-520g-3p
- hsa-miR-520h
- hsa-miR-526b-3p
- hsa-miR-544b
- hsa-miR-548c-3p
- hsa-miR-551b-5p
- hsa-miR-5581-3p
- hsa-miR-5589-5p
- hsa-miR-615-3p
- hsa-miR-619-5p
- hsa-miR-623
- hsa-miR-6506-5p
- hsa-miR-6514-3p
- hsa-miR-6716-5p
- hsa-miR-6744-3p
- hsa-miR-6778-3p
- hsa-miR-6781-5p
- hsa-miR-6789-3p
- hsa-miR-6811-3p
- hsa-miR-6847-3p
- hsa-miR-6849-3p
- hsa-miR-6869-3p
- hsa-miR-6877-5p
- hsa-miR-6878-3p
- hsa-miR-6893-3p
- hsa-miR-7151-3p
- hsa-miR-7162-3p
- hsa-miR-7977
- hsa-miR-8063
- hsa-miR-93-5p
